# Lipid and atherosclerosis

Organism: Rattus norvegicus
Source: miEAA, KEGG mature

microRNAs (48):
rno-miR-144-3p, rno-let-7i-5p, rno-miR-181c-5p, rno-miR-29a-3p, rno-miR-15b-5p, rno-miR-133a-5p, rno-miR-30b-5p, rno-miR-350, rno-miR-21-5p, rno-miR-203a-3p, rno-miR-199a-5p, rno-miR-30a-5p, rno-miR-338-3p, rno-miR-16-5p, rno-miR-141-3p, rno-miR-24-3p, rno-miR-181d-3p, rno-miR-125a-5p, rno-miR-181a-5p, rno-miR-344b-1-3p, rno-miR-124-3p, rno-miR-378a-3p, rno-miR-664-3p, rno-miR-133b-5p, rno-miR-34a-5p,
rno-miR-132-3p, rno-miR-1-3p, rno-miR-146a-5p, rno-miR-221-5p, rno-miR-151-5p, rno-miR-133a-3p, rno-miR-30c-5p, rno-miR-98-5p, rno-miR-27a-3p, rno-miR-27b-3p, rno-miR-384-5p, rno-miR-17-5p, rno-miR-190a-5p, rno-miR-672-5p, rno-miR-30c-1-3p, rno-miR-290, rno-let-7a-5p, rno-miR-145-5p, rno-miR-499-5p, rno-miR-9a-5p, rno-miR-351-3p, rno-miR-378a-5p, rno-miR-27a-5p
